Organism: Homo sapiens
Source: GenCC gene-disease validity submissions

Genes (1):
- WDR4 (WDR4 tRNA N7-guanosine methyltransferase non-catalytic subunit): moderate (autosomal recessive, Ambry Genetics); strong (autosomal recessive, Labcorp Genetics (formerly Invitae)) PMID:26416026 PMID:28617965; strong (autosomal recessive, PanelApp Australia) PMID:26416026 PMID:28617965

Disease: microcephaly, growth deficiency, seizures, and brain malformations
Identifier: MONDO:0032690
